Organism: Caenorhabditis elegans
Source: Alliance of Genome Resources disease annotations
Evidence codes: IEA electronic annotation

Associated genes (1):
- tdo-2 (Tryptophan 2,3-dioxygenase): implicated via orthology, IEA based on TDO2 (Hsa)

Disease: familial hypertryptophanemia
An amino acid metabolic disorder characterized by elevated urine and plasma tryptophan levels that has material basis in homozygous or compound heterozygous mutation in the TDO2 gene on chromosome 4q32.1.
Identifier: DOID:0111703
Synonyms: Hypertryptophanemia; HYPTRP
Parent terms: is a autosomal recessive disease; is a amino acid metabolic disorder
